Organism: Escherichia coli K-12
Source: Gene Ontology annotations
Aspect: molecular function
Evidence codes: IC inferred by curator; IDA direct assay; IEA electronic annotation

Genes annotated directly (6):
- hybC: enables, IEA
- hybO: enables, IEA
- hyaC: enables, IC PMID:3516689
- hyaA: enables, IC PMID:3516689; IEA
- phoA (alkaline phosphatase): enables, IDA PMID:15148399
- hyaB: enables, IC PMID:3516689; IEA

Complexes and other annotated entities (2):
- Hydrogenase-1 complex: enables, IDA PMID:19917611
- Hydrogenase-2 complex: enables, IDA PMID:25368299

GO term: hydrogenase (acceptor) activity
Catalysis of the reaction: H2 + A = AH2.
Identifier: GO:0033748
Parent terms: is a oxidoreductase activity, acting on hydrogen as donor
